Organism: Xenopus tropicalis
Source: Gene Ontology annotations
Aspect: biological process
Evidence codes: ISS sequence or structural similarity

Genes annotated directly (1):
- foxb1 (forkhead box B1): acts upstream of or within, ISS

GO term: mammillary body development
The progression of the mammillary body over time from its initial formation until its mature state. The mammillary body is a protrusion at the posterior end of the hypothalamus that contains hypothalamic nuclei.
Identifier: GO:0021767
Parent terms: is a animal gross anatomical part developmental process; part of diencephalon development; part of limbic system development
Child terms with annotated genes: mammillary axonal complex development (1)
